Relations of Homo sapiens DPP8 in MSigDB transcription factor motif sets, through Pathway Commons

DPP8 has its expression controlled by ELF1; ELF2; ELK1; ETS1; GABPA; GABPB1; GABPB2; SP1; SPI1.